Mbd4
Mus musculus, miEAA, miRTarBase mature

microRNAs (35):
mmu-miR-706, mmu-miR-34a-5p, mmu-miR-3089-5p, mmu-miR-5135, mmu-miR-709, mmu-miR-669f-3p, mmu-miR-532-5p, mmu-miR-1264-3p, mmu-miR-23b-3p, mmu-miR-467g, mmu-miR-449c-5p, mmu-miR-466d-3p, mmu-miR-34b-5p, mmu-miR-546, mmu-miR-23a-3p, mmu-miR-582-5p, mmu-miR-298-5p, mmu-miR-511-5p, mmu-miR-10b-5p, mmu-miR-1195, mmu-miR-669m-3p, mmu-miR-3082-5p, mmu-miR-466a-3p, mmu-miR-466n-3p, mmu-miR-1199-5p,
mmu-miR-297b-3p, mmu-miR-135a-5p, mmu-miR-34c-5p, mmu-miR-449a-5p, mmu-miR-10a-5p, mmu-miR-135b-5p, mmu-miR-339-5p, mmu-miR-139-5p, mmu-miR-449b, mmu-miR-466e-3p
